# lysophospholipid translocation

Organism: Xenopus tropicalis
Source: Gene Ontology annotations
Aspect: biological process
Evidence codes: IBA biological aspect of ancestor

The movement of a lysophospholipid molecule from one leaflet of a membrane bilayer to the opposite leaflet.

Genes annotated directly (1):
- mfsd2a (major facilitator superfamily domain containing 2A): involved in, IBA

Identifier: GO:0140329
Parent terms: is a phospholipid translocation; is a lysophospholipid transport
